# positive regulation of endothelial cell migration

Organism: Xenopus laevis
Source: Gene Ontology annotations
Aspect: biological process
Evidence codes: IEA electronic annotation; ISS sequence or structural similarity

Any process that increases the rate, frequency, or extent of the orderly movement of an endothelial cell into the extracellular matrix to form an endothelium.

Genes annotated directly (4):
- abl1.S (ABL proto-oncogene 1, non-receptor tyrosine kinase S homeolog): acts upstream of or within, IEA
- pik3cg.S (phosphatidylinositol-4,5-bisphosphate 3-kinase catalytic subunit gamma S homeolog): acts upstream of or within, IEA
- ets1.S (v-ets avian erythroblastosis virus E26 oncogene homolog 1 S homeolog): acts upstream of or within, ISS
- ets1.L (v-ets avian erythroblastosis virus E26 oncogene homolog 1 L homeolog): acts upstream of or within, ISS

Further genes annotated to more specific terms (2):
- fgf2.L (fibroblast growth factor 2 L homeolog)
- srpx2.L (sushi-repeat containing protein X-linked 2 L homeolog)

Identifier: GO:0010595
Parent terms: is a regulation of endothelial cell migration; is a positive regulation of cell migration
Regulates: positively regulates endothelial cell migration
Child terms with annotated genes: positive regulation of blood vessel endothelial cell migration (2)
